# Neck Pain

Organism: Homo sapiens
Source: Harmonizome dataset DisGeNET Gene-Phenotype Associations
Set type: phenotype
Association: gene-phenotype associations curated from genetic association studies
Measurement: genetic association by data aggregation from genome-wide association and other genetic association studies

Genes (26):
CINP, NDUFS4, NBN, TAC1, AVPR2, CALCA, PPP1R2C, SMCP, FKBP5, MOCOS, COMT, IL10, NARS1, NME1, ZC4H2, EVC2, ROM1, MAT2B, TTN, ACR, DGCR2, COL9A3, NT5E, TNF, SPNS1,
DKK1

Link: https://www.disgenet.org/browser/0/1/0/C0007859
